GO term: guanylate cyclase inhibitor activity
Species: Homo sapiens
Database: Gene Ontology annotations
Description: Binds to and stops, prevents or reduces the activity of guanylate cyclase.
Identifier: GO:0030251
Parent terms: is a cyclase inhibitor activity; is a guanylate cyclase regulator activity
Aspect: molecular function
Evidence codes: IDA direct assay

Genes annotated directly (1):
- NHERF4 (NHERF family PDZ scaffold protein 4): enables, IDA PMID:11950846
